abnormally wholly ventralized eye
Xenopus laevis, Xenbase phenotype annotations

Abnormal(ly) wholly ventralized of eye (Temporary definition).

Identifier: XPO:0115417

Genes whose perturbation gives this phenotype (2):
- shh.S (sonic hedgehog S homeolog): mRNA injection PMID:21276789
- shh.L (sonic hedgehog L homeolog): mRNA injection PMID:21276789
